Term: cell type cancer
Species: Homo sapiens
Database: DISEASES (Jensen lab), knowledge channel; confidence from 1 to 5
Description: A cancer that is classified by the type of cell from which it is derived.
Identifier: DOID:0050687
Synonyms: cancer by histologic type
Parent terms: is a cancer; is a Neoplasms by Histologic Type
Child terms with annotated genes: blastoma (1); sarcoma (12); melanoma (30); germ cell cancer (2); carcinoma (55); high grade glioma (9)

Genes annotated directly (6):
- ACTB (actin beta): confidence 2, AmyCo
- ACTG1 (actin gamma 1): confidence 2, AmyCo
- KRT1 (keratin 1): confidence 3, AmyCo | confidence 4, AmyCo
- KRT14 (keratin 14): confidence 3, AmyCo | confidence 4, AmyCo
- KRT5 (keratin 5): confidence 3, AmyCo | confidence 4, AmyCo
- LGALS7 (galectin 7): confidence 2, AmyCo

Genes annotated directly: confidence 5, MedlinePlus (71):
ABCB7, ARAF, ARID1A, ASIP, ATM, BAP1, BRAF, BRCA1, BRCA2, CASP8, CDC73, CDK10, CDK4, CDK6, CDKN2A, EGF, EGFR, ERBB3, ERG, ETV1, ETV4, EWSR1, FAT1, FEV, FGFR2,
FLI1, FUS, GNAS, HERC2, HRAS, IDH1, IDH2, IRF4, KITLG, KMT2C, KRAS, LAMA2, MC1R, MET, MITF, MTAP, MX2, MYH7B, NDC80, NF1, NOTCH1, NRAS, OCA2, PBRM1, PCDHA13,
PEG3, PIGU, PIK3CA, PLA2G6, POT1, PTEN, PTPN3, RADIL, RB1, RNF43, ROBO2, SLC2A4, SLC45A2, SMAD4, TERT, TP53, TPCN2, TSC1, TYR, TYRP1, XRCC3

Genes annotated directly: confidence 4, AmyCo (8):
CHGB CALCB CALCA APOA4 APOE SAA2 APCS SAA1

Further genes annotated to more specific terms (15):
COL1A1 DICER1 AADAC BARD1 SMARCB1 SMARCA4 PDGFB LMO1 PHOX2B ALK PTCH1 ERBB2 MYCN KIF1B SUFU
